Organism: Homo sapiens
Source: Human Reference Atlas ASCT+B tables
Organ: allen brain
References: Siletti, Kimberly et al. 2022. "Transcriptomic diversity of cell types across the adult human brain." bioRxiv. https://doi.org/10.1101/2022.10.12.511898; https://doi.org/10.1101/2022.10.12.511898

Gene markers (2):
- TBX3 (T-box transcription factor 3)
- PGR (progesterone receptor)

Cell type: Splat_431, allen brain
Located in: hypothalamus
